Organism: Escherichia coli K-12
Source: Gene Ontology annotations
Aspect: biological process
Evidence codes: IBA biological aspect of ancestor; IDA direct assay; IMP mutant phenotype

Genes annotated directly (5):
- cirA (Fe-catecholate outer membrane transporter CirA): acts upstream of or within, IMP PMID:2139424 | involved in, IBA
- fepA (ferric enterobactin outer membrane transporter): involved in, IBA
- fhuA (ferrichrome outer membrane transporter/phage receptor): involved in, IMP PMID:1089064; IDA PMID:9613584
- fhuE (ferric coprogen/ferric rhodotorulic acid outer membrane transporter): involved in, IMP PMID:31098021
- pqqU (pyrroloquinoline quinone outer membrane transporter): involved in, IBA

GO term: siderophore transmembrane transport
The directed movement of siderophores, low molecular weight Fe(III)-chelating substances, from one side of a membrane to the other, by means of some agent such as a transporter or pore.
Identifier: GO:0044718
Synonyms: siderophore membrane transport
Parent terms: is a siderophore transport
